fatty acid amide hydrolase activity (GO:0017064)
Homo sapiens, miEAA, GO Annotations indirect mature

microRNAs (23):
- hsa-miR-1321
- hsa-miR-25-5p
- hsa-miR-335-5p
- hsa-miR-423-5p
- hsa-miR-4510
- hsa-miR-4537
- hsa-miR-455-3p
- hsa-miR-4695-5p
- hsa-miR-4739
- hsa-miR-4756-5p
- hsa-miR-6127
- hsa-miR-6129
- hsa-miR-6130
- hsa-miR-6133
- hsa-miR-6499-3p
- hsa-miR-6516-5p
- hsa-miR-665
- hsa-miR-6730-5p
- hsa-miR-6840-3p
- hsa-miR-6873-5p
- hsa-miR-7106-5p
- hsa-miR-7160-3p
- hsa-miR-766-5p
